mesenchymal cell development
Homo sapiens, Harmonizome dataset GO Biological Process Annotations

The process aimed at the progression of a mesenchymal cell over time, from initial commitment of the cell to its specific fate, to the fully functional differentiated cell. (Gene Ontology, GO_0014031)

Link: http://amigo.geneontology.org/amigo/term/GO:0014031
Set type: biological process
Association: gene-biological process associations from curated gene annotations
Measurement: association by literature curation

Genes (23):
- SNAI2 (snail family transcriptional repressor 2)
- NRG1 (neuregulin 1)
- CYP26C1 (cytochrome P450 family 26 subfamily C member 1)
- HEY2 (hes related family bHLH transcription factor with YRPW motif 2)
- RDH10 (retinol dehydrogenase 10)
- EDN1 (endothelin 1)
- HAND2 (heart and neural crest derivatives expressed 2)
- NOTCH1 (notch receptor 1)
- FOXC1 (forkhead box C1)
- ALDH1A2 (aldehyde dehydrogenase 1 family member A2)
- JAG1 (jagged canonical Notch ligand 1)
- TFAP2A (transcription factor AP-2 alpha)
- BMPR1A (bone morphogenetic protein receptor type 1A)
- SOX11 (SRY-box transcription factor 11)
- EDNRA (endothelin receptor type A)
- DICER1 (dicer 1, ribonuclease III)
- HES1 (hes family bHLH transcription factor 1)
- ALX1 (ALX homeobox 1)
- HEYL (hes related family bHLH transcription factor with YRPW motif like)
- FOXC2 (forkhead box C2)
- SOX9 (SRY-box transcription factor 9)
- BCL2 (BCL2 apoptosis regulator)
- CYP26A1 (cytochrome P450 family 26 subfamily A member 1)
